positive regulation of response to external stimulus (GO:0032103)
Caenorhabditis elegans, WormEnrichr library GO Biological Process 2018

Set type: genes annotated to a Gene Ontology biological process

Genes (26):
che-1, daf-16, ddr-1, egl-30, egl-4, egl-8, emb-9, faah-1, mec-10, mec-12, mec-14, mec-15, mec-2, mec-4, mec-5, mec-6, mec-7, mec-9, mlk-1, odr-8, osm-5, pde-2, pmk-1, shc-1, svh-2,
vhp-1
